GO0006189 de novo imp biosynthetic process
Homo sapiens, miEAA, miRWalk GO mature

microRNAs (27):
hsa-let-7a-5p, hsa-let-7e-5p, hsa-miR-10a-5p, hsa-miR-10b-5p, hsa-miR-1180-3p, hsa-miR-125a-3p, hsa-miR-125b-5p, hsa-miR-18a-3p, hsa-miR-192-5p, hsa-miR-197-3p, hsa-miR-215-5p, hsa-miR-26b-5p, hsa-miR-27a-3p, hsa-miR-30a-5p, hsa-miR-320a-3p, hsa-miR-324-5p, hsa-miR-330-5p, hsa-miR-342-3p, hsa-miR-425-5p, hsa-miR-484, hsa-miR-505-3p, hsa-miR-615-3p, hsa-miR-744-5p, hsa-miR-769-5p, hsa-miR-93-3p,
hsa-miR-93-5p, hsa-miR-98-5p
